Gene list: SNU-398
Species: Homo sapiens
Database: Enrichr library DepMap CRISPR GeneDependency CellLines 2023
Set type: genes whose CRISPR knockout reduces the fitness of a cancer cell line
Resource: https://depmap.org/

Genes (455):
TMEM11 FBXW9 EARS2 H2BC26 DARS2 RPRD1B MBTPS2 TXNDC17 MTERF3 SBK1 BCL9 NSUN4 MICOS10 CEP97 SREBF1 PC PALB2 PSG2 WDR6 POLG DIP2B LAMTOR4 DLST DHX30 FZR1
MRPS17 NDUFAF4 ICE2 STAMBP UBE2Z LENG1 PITRM1 SPATA13 POLG2 GTPBP10 PBX2 PNKP WDR4 NDUFS2 ACAD9 MRPS6 TNPO1 DGKZ MRPS15 LENG8 HSD3B1 MRPL16 COX6B1 LLPH SDHAF2
ASH2L CTNNB1 TEKT4 PLEKHM1 NDUFB4 WDR48 LIG1 FASTKD4 BCS1L NDUFS7 MRPL18 VPS52 UCN ATP5MG CWC25 RBM10 OXSM TUBG2 CIT GJA3 TCERG1 TADA1 TRIM45 NDUFA6 DNAJA1
INHBE ACSL3 CDC25A FASTKD5 COA3 PHF23 PPIAL4G TPST1 TEN1 GLRX5 RARS2 GATB UBE2V1 NDUFB6 GRSF1 LGALS7 NDUFAF5 CPAP IRX3 PYURF TMEM185B MRGPRX3 HSD17B10 FUS KCNIP3
CACNB3 LARS2 CIP2A PARL PSD4 METTL1 TMEM242 SSBP3 CCDC51 ZNF143 MRPL50 TBX3 MANF MRPL23 LSM12 GLI1 TECR TWNK TUBE1 NISCH EXOC4 ATP5PO BRCA2 SCO1 LARP1
COXFA4 MEIOC POLR1G GTPBP2 ARMC5 MRPL47 MRPS30 MRPS18C RAD51B LRRC37B GTPBP1 HEXIM1 RANBP1 G6PD MRPL28 NWD1 DPH1 SLC25A28 THOC6 PTCD1 TEFM ERAL1 YME1L1 OR7G2 USE1
PPIH ATOSB MTCH2 NXT1 TMSB10 TXNRD1 NDUFS3 VOPP1 H2AC25 TAF6L ARMC10 TXN2 CRAMP1 MRPL24 MRPL1 CYC1 MRPL46 IMMT NAF1 MRPL20 NPEPPS YPEL3 LAGE3 TAF5L SPAG5
GPI XRCC1 IBA57 EPS8L3 UTP14A MIPEP KRAS CS OAS3 USP17L13 AIFM1 NME6 DPY30 AGAP2 MIB1 CARM1 OR4K1 ATXN2 TFB1M NDUFV1 MZT2A TRMT10C RHOT2 NARS2 COQ5
C1QBP PPA2 HSD17B12 LGALS9 HARS2 MED19 CDC42EP2 DNLZ PRORP NDUFAF3 MRM2 FIMP1 GCSH STARD7 HSPA6 TIMM17A POT1 CNN2 PARS2 TRUB2 KDM8 RRAD FOXRED1 LST1 HUS1
TOX4 CHTOP ACACA SSX5 NDUFA10 ATP2B1 PILRA TRNAU1AP ACD MRPS25 RPUSD3 MRPL12 ZNF236 NUDT17 NDUFB5 MARCHF5 GATC RMND1 UQCC3 SSBP1 KCNA10 MRPL51 NDUFA9 OGA OLA1
HEMK2 NDUFV2 ATP23 ZEB2 REV3L CHD8 GMNN MRPS2 STRN4 NIPBL CEP135 DPH6 GET4 MRM3 PNISR GFM1 ATXN7L3 EEFSEC UQCRB ARF6 FAHD2A CYB5R4 PDCD6IP PTDSS1 CCP110
HIGD2A VPS45 ACHE SPIC TOMM70 UQCR10 MRPL17 NR2C2AP LIG3 SUCLA2 SLC25A38 CXXC1 PTMS MRPL58 YEATS2 ATP5ME XRCC2 KMT2D ATP5PF ECSIT PDE12 WARS2 MRPL3 SNRPA TSFM
MRPL15 OR4N2 PILRB NDUFA2 GOT2 MIMS1 HMBS KPNA2 MYBL2 KLHL11 RNF168 GET1 NDUFB2 PGBDF SYNCRIP AHCYL1 COQ7 POLR2M GADD45GIP1 CCDC12 RNF40 UQCRQ NDUFC1 ZNHIT1 PIGY
CPAMD8 MED10 TLCD3B INPP5K ELMOD3 NOA1 AARS2 RTTN KRT33A MRPL48 POLR1D ATOX1 TAF3 MTFMT TADA2A RTN4IP1 CLK2 BRAP COA6 CARS2 PLPPR5 VDAC2 MECR SCAF1 CYP2A13
NAT16 EP300 BARD1 APOC1 FARS2 ZNF658 BTAF1 METTL15 CDS2 MPV17L2 SCYL1 BRI3 EHMT2 MRPL14 NDUFA8 METTL17 CPOX RPRD2 INTS10 GGCX MRPS26 SEPSECS QRSL1 NDUFB8 SLC29A2
NDUFS1 MBLAC1 MRPS31 NDUFA1 NDE1 MRPS28 NDUFB11 CCDC74B CCDC142 PRODH PRRC2A GATAD2A COX11 AMY2A GPAT2 STN1 KGD4 MTRF1L DDX28 PHIP ATAD5 SLC6A8 GTF3C6 STAT5A UBE2S
LCMT1 NFYA MTG1 COG4 MLX COA7 MTRFR COX10 ECHS1 NAMPT PSRC1 TIMMDC1 TIMM8A SV2A MRPS27 ZNF468 FASN UFM1 RCC1L RPUSD4 STEEP1 SDHB HCCS KCND3 OR4C46
ATP7A HNRNPA3 CA5A NDUFA13 BRAT1 AQP10 ESRRA UQCC1 SINHCAF MYG1 COX6C AIMP2 SGCE KCNC1 PCIF1 SCG5 COX18 KIAA1143 GIGYF1 GSTM3 SPNS1 MRPL19 PABIR1 WDR73 ABHD11
MRPS18B SLC25A26 DLX5 AQP7 OVGP1
